# 18691415-Table5b

Organism: Homo sapiens
Source: Harmonizome dataset GeneSigDB Published Gene Signatures
Set type: PubMedID
Association: gene-PubMedID associations by PubMedID of publication reporting gene signature
Measurement: association by data aggregation

Genes (33):
SRA1, HARS1, KNL1, SHOX, MTA1, TARBP2, GALR1, ACVR1, SCAMP4, NLK, STK38, OS9, CSDE1, WDR1, NAT1, NKAPD1, BACE1, NIPBL, FADS2, AHI1, SERPING1, ZMAT3, NR4A2, CDC42BPB, ARMC5,
RORB, COG4, TM9SF3, PAH, RFX3, SGIP1, TP53BP2, PPP3CB

Study: PMID:18691415
Link: http://genesigdb.org/genesigdb/signaturedetail.jsp?signatureId=18691415-Table5b
